thalamus development
Rattus norvegicus, Gene Ontology annotations

The process in which the thalamus changes over time, from its initial formation to its mature state.

Identifier: GO:0021794
Parent terms: is a animal gross anatomical part developmental process; part of diencephalon development
Child terms with annotated genes: lateral geniculate nucleus development (1)
Aspect: biological process
Evidence codes: IDA direct assay; IEA electronic annotation; IEP expression pattern; ISO sequence orthology

Genes annotated directly (6):
- Foxb1 (forkhead box B1): involved in, ISO
- Kif5a (kinesin family member 5A): involved in, IEP PMID:9349526
- Mecp2 (methyl CpG binding protein 2): involved in, IEP PMID:12605461
- Ncam1 (neural cell adhesion molecule 1): involved in, IDA PMID:17292800
- Ptn (pleiotrophin): involved in, IEP PMID:10051750
- Srd5a1 (steroid 5 alpha-reductase 1): involved in, IEP PMID:8770891

Genes annotated directly: acts upstream of or within, ISO (9):
- Atp1a3 (ATPase Na+/K+ transporting subunit alpha 3)
- Gbx2 (gastrulation brain homeobox 2)
- Kiaa0319 (KIAA0319 homolog)
- Lrp6 (LDL receptor related protein 6)
- Ncor1 (nuclear receptor co-repressor 1)
- Olig2 (oligodendrocyte transcription factor 2)
- Shh (sonic hedgehog signaling molecule)
- Smo (smoothened, frizzled class receptor)
- Tal2 (TAL bHLH transcription factor 2)

Genes annotated directly: involved in, IEA; ISO (4):
- Cntnap2 (contactin associated protein 2)
- Ogdh (oxoglutarate dehydrogenase)
- Ptchd1 (patched domain containing 1)
- Uqcrq (ubiquinol-cytochrome c reductase, complex III subunit VII)

Further genes annotated to more specific terms (1):
Chrnb2
